microRNA set: postsynaptic membrane (GO:0045211)
Species: Homo sapiens
Database: miEAA, GO Annotations indirect mature

microRNAs (780):
hsa-miR-216a-5p, hsa-miR-30c-5p, hsa-let-7d-5p, hsa-miR-3158-3p, hsa-miR-548j-5p, hsa-miR-5192, hsa-miR-5008-3p, hsa-miR-4473, hsa-miR-8064, hsa-miR-548c-5p, hsa-miR-30c-2-3p, hsa-miR-3125, hsa-miR-6875-5p, hsa-miR-548ak, hsa-miR-1827, hsa-miR-4537, hsa-miR-6790-3p, hsa-miR-1914-3p, hsa-miR-4307, hsa-miR-5692b, hsa-miR-665, hsa-miR-30e-3p, hsa-miR-510-3p, hsa-miR-5195-3p, hsa-miR-3662,
hsa-miR-1185-5p, hsa-miR-1285-3p, hsa-miR-3122, hsa-miR-3666, hsa-miR-6843-3p, hsa-miR-4446-5p, hsa-miR-374a-5p, hsa-miR-6871-5p, hsa-miR-6760-5p, hsa-miR-6883-5p, hsa-miR-7156-3p, hsa-miR-3183, hsa-miR-4482-5p, hsa-miR-5680, hsa-miR-216b-5p, hsa-miR-7113-5p, hsa-miR-221-3p, hsa-miR-1260b, hsa-miR-506-5p, hsa-miR-382-3p, hsa-miR-584-5p, hsa-miR-126-3p, hsa-miR-30e-5p, hsa-miR-514a-3p, hsa-miR-1307-3p,
hsa-miR-6736-3p, hsa-miR-3146, hsa-miR-4267, hsa-miR-6821-3p, hsa-miR-4711-3p, hsa-miR-3935, hsa-miR-3613-3p, hsa-miR-125a-3p, hsa-miR-4705, hsa-miR-6512-3p, hsa-miR-22-5p, hsa-miR-874-5p, hsa-miR-4768-5p, hsa-miR-3652, hsa-miR-1914-5p, hsa-miR-145-3p, hsa-miR-548ay-5p, hsa-miR-7157-3p, hsa-miR-185-5p, hsa-miR-6875-3p, hsa-miR-361-5p, hsa-miR-124-3p, hsa-miR-493-5p, hsa-miR-548i, hsa-miR-6785-5p,
hsa-miR-34a-5p, hsa-miR-95-5p, hsa-miR-30c-1-3p, hsa-miR-3919, hsa-miR-6733-5p, hsa-miR-620, hsa-miR-572, hsa-miR-558, hsa-miR-640, hsa-let-7b-5p, hsa-miR-6511a-5p, hsa-miR-658, hsa-miR-548as-5p, hsa-miR-6878-5p, hsa-miR-2278, hsa-miR-449a, hsa-miR-3913-5p, hsa-miR-624-3p, hsa-miR-1251-3p, hsa-miR-557, hsa-miR-296-5p, hsa-miR-6515-3p, hsa-miR-519d-3p, hsa-miR-6790-5p, hsa-miR-298,
hsa-miR-3180-5p, hsa-miR-1915-3p, hsa-miR-548d-5p, hsa-miR-6502-3p, hsa-miR-30a-3p, hsa-miR-4723-5p, hsa-miR-193b-3p, hsa-miR-4436b-3p, hsa-miR-6860, hsa-miR-642a-5p, hsa-miR-6873-3p, hsa-miR-6726-5p, hsa-miR-502-5p, hsa-miR-377-5p, hsa-miR-6752-5p, hsa-miR-218-2-3p, hsa-miR-3672, hsa-miR-5571-5p, hsa-miR-7108-5p, hsa-miR-520f-3p, hsa-miR-766-3p, hsa-miR-182-3p, hsa-miR-301b-3p, hsa-miR-650, hsa-miR-548c-3p,
hsa-miR-3127-3p, hsa-miR-657, hsa-miR-218-1-3p, hsa-miR-299-5p, hsa-miR-920, hsa-let-7i-3p, hsa-miR-6516-3p, hsa-miR-7152-5p, hsa-miR-8085, hsa-miR-2116-3p, hsa-miR-3192-5p, hsa-miR-3659, hsa-miR-4743-5p, hsa-miR-3916, hsa-miR-3679-5p, hsa-miR-3688-5p, hsa-miR-497-3p, hsa-miR-19b-2-5p, hsa-miR-6124, hsa-miR-4516, hsa-miR-3167, hsa-miR-6889-5p, hsa-miR-1270, hsa-miR-133a-3p, hsa-miR-526b-3p,
hsa-miR-6754-3p, hsa-miR-876-5p, hsa-miR-6783-3p, hsa-miR-6849-3p, hsa-miR-941, hsa-miR-4499, hsa-miR-192-5p, hsa-miR-503-5p, hsa-miR-152-5p, hsa-miR-711, hsa-miR-4786-5p, hsa-miR-4772-3p, hsa-miR-3177-5p, hsa-miR-4529-5p, hsa-miR-3130-5p, hsa-miR-1295b-5p, hsa-miR-3690, hsa-miR-6134, hsa-miR-4760-3p, hsa-miR-7110-3p, hsa-miR-146a-5p, hsa-miR-450a-1-3p, hsa-miR-1343-5p, hsa-miR-4701-5p, hsa-miR-31-3p,
hsa-miR-211-5p, hsa-miR-4756-3p, hsa-miR-4685-3p, hsa-miR-4761-3p, hsa-miR-423-5p, hsa-miR-93-3p, hsa-miR-6749-3p, hsa-miR-4695-3p, hsa-miR-1199-5p, hsa-miR-6794-5p, hsa-miR-3650, hsa-miR-6747-5p, hsa-miR-6734-5p, hsa-miR-6731-5p, hsa-miR-6745, hsa-miR-6513-5p, hsa-miR-5002-5p, hsa-miR-6883-3p, hsa-miR-4287, hsa-miR-618, hsa-miR-8089, hsa-miR-603, hsa-miR-769-5p, hsa-miR-6738-5p, hsa-miR-1179,
hsa-miR-548y, hsa-miR-19a-3p, hsa-miR-27b-3p, hsa-miR-1910-3p, hsa-miR-1470, hsa-let-7a-5p, hsa-miR-4667-3p, hsa-miR-8055, hsa-miR-26b-5p, hsa-miR-3680-3p, hsa-miR-548b-5p, hsa-miR-4277, hsa-miR-4273, hsa-miR-6886-3p, hsa-miR-5699-5p, hsa-miR-2467-5p, hsa-miR-4769-3p, hsa-miR-656-3p, hsa-miR-3194-5p, hsa-miR-5187-3p, hsa-miR-6887-3p, hsa-miR-1976, hsa-miR-6768-5p, hsa-miR-508-5p, hsa-miR-1250-3p,
hsa-miR-1285-5p, hsa-miR-4710, hsa-miR-133b, hsa-miR-511-3p, hsa-miR-6840-5p, hsa-miR-7703, hsa-let-7c-5p, hsa-miR-125a-5p, hsa-miR-4279, hsa-miR-6776-3p, hsa-miR-3941, hsa-miR-30a-5p, hsa-miR-5194, hsa-miR-548ar-5p, hsa-miR-5196-3p, hsa-miR-150-5p, hsa-miR-3161, hsa-miR-4662a-5p, hsa-miR-4688, hsa-miR-4762-3p, hsa-miR-3154, hsa-miR-548au-3p, hsa-let-7f-5p, hsa-miR-1290, hsa-miR-130b-5p,
hsa-miR-6781-5p, hsa-miR-6795-3p, hsa-miR-6806-5p, hsa-miR-663b, hsa-miR-153-5p, hsa-miR-4500, hsa-miR-4657, hsa-miR-1286, hsa-miR-6868-3p, hsa-miR-6870-5p, hsa-miR-548ap-5p, hsa-miR-3179, hsa-miR-2276-5p, hsa-miR-6852-5p, hsa-miR-6741-3p, hsa-miR-548am-5p, hsa-miR-4756-5p, hsa-miR-519a-3p, hsa-miR-6834-5p, hsa-miR-3163, hsa-miR-6780a-5p, hsa-miR-4644, hsa-miR-6127, hsa-miR-4747-5p, hsa-miR-7850-5p,
hsa-miR-449b-3p, hsa-miR-6777-5p, hsa-miR-3924, hsa-miR-5692c, hsa-miR-891a-3p, hsa-miR-6764-5p, hsa-miR-153-3p, hsa-miR-3934-3p, hsa-miR-4487, hsa-miR-6829-3p, hsa-miR-892c-5p, hsa-miR-6739-5p, hsa-miR-4762-5p, hsa-miR-873-3p, hsa-miR-6833-3p, hsa-miR-5088-5p, hsa-miR-204-3p, hsa-miR-377-3p, hsa-miR-92a-2-5p, hsa-miR-548ah-5p, hsa-miR-34c-5p, hsa-miR-574-3p, hsa-miR-363-5p, hsa-miR-501-5p, hsa-miR-4724-5p,
hsa-miR-6837-3p, hsa-miR-619-5p, hsa-miR-6858-3p, hsa-miR-4300, hsa-miR-3914, hsa-miR-939-3p, hsa-miR-6787-3p, hsa-miR-448, hsa-miR-4297, hsa-miR-4706, hsa-miR-6732-5p, hsa-miR-3617-5p, hsa-miR-2116-5p, hsa-miR-1229-3p, hsa-miR-4254, hsa-miR-3680-5p, hsa-miR-519e-5p, hsa-miR-6826-3p, hsa-miR-515-3p, hsa-miR-4491, hsa-miR-6858-5p, hsa-miR-4779, hsa-miR-7110-5p, hsa-miR-548au-5p, hsa-miR-6851-5p,
hsa-miR-889-3p, hsa-miR-1277-5p, hsa-let-7i-5p, hsa-miR-8485, hsa-miR-27a-3p, hsa-miR-548av-5p, hsa-miR-4637, hsa-miR-498-5p, hsa-miR-4685-5p, hsa-miR-4784, hsa-miR-215-5p, hsa-miR-3614-3p, hsa-miR-214-3p, hsa-miR-6751-3p, hsa-miR-644a, hsa-miR-7153-3p, hsa-miR-218-5p, hsa-miR-140-3p, hsa-miR-183-3p, hsa-miR-4313, hsa-miR-22-3p, hsa-miR-6832-5p, hsa-miR-1206, hsa-miR-6797-5p, hsa-miR-29a-3p,
hsa-miR-6126, hsa-miR-5689, hsa-miR-7160-3p, hsa-miR-1249-5p, hsa-miR-7-2-3p, hsa-miR-129-1-3p, hsa-miR-455-3p, hsa-miR-7843-5p, hsa-miR-3605-5p, hsa-miR-6129, hsa-miR-615-5p, hsa-miR-142-3p, hsa-miR-30b-3p, hsa-miR-5584-3p, hsa-miR-1273h-5p, hsa-miR-3612, hsa-miR-483-3p, hsa-miR-519d-5p, hsa-miR-6837-5p, hsa-miR-4531, hsa-miR-548l, hsa-miR-584-3p, hsa-miR-936, hsa-miR-495-5p, hsa-miR-323b-5p,
hsa-miR-3929, hsa-miR-4434, hsa-miR-2355-5p, hsa-miR-1247-3p, hsa-miR-3121-5p, hsa-miR-3184-3p, hsa-miR-1276, hsa-miR-559, hsa-miR-378a-5p, hsa-miR-302b-3p, hsa-miR-4484, hsa-miR-484, hsa-miR-548aa, hsa-miR-194-3p, hsa-miR-504-3p, hsa-miR-6755-5p, hsa-miR-7111-5p, hsa-miR-548ab, hsa-miR-6864-5p, hsa-miR-4700-5p, hsa-miR-3190-5p, hsa-miR-299-3p, hsa-miR-302d-3p, hsa-miR-1226-5p, hsa-miR-4646-5p,
hsa-miR-6747-3p, hsa-miR-4677-5p, hsa-miR-548w, hsa-miR-4789-3p, hsa-miR-93-5p, hsa-miR-6840-3p, hsa-miR-598-5p, hsa-miR-494-5p, hsa-miR-4713-5p, hsa-miR-877-3p, hsa-miR-132-5p, hsa-miR-3153, hsa-miR-3117-5p, hsa-miR-1184, hsa-miR-4430, hsa-miR-548a-5p, hsa-miR-328-3p, hsa-miR-130b-3p, hsa-miR-6817-3p, hsa-miR-4666a-5p, hsa-miR-26a-2-3p, hsa-miR-3150a-3p, hsa-miR-615-3p, hsa-miR-3160-5p, hsa-miR-5580-3p,
hsa-miR-548bb-5p, hsa-miR-6768-3p, hsa-miR-5589-3p, hsa-miR-302b-5p, hsa-miR-302d-5p, hsa-miR-6778-3p, hsa-miR-4667-5p, hsa-miR-548ad-5p, hsa-miR-106a-5p, hsa-miR-329-5p, hsa-miR-4659a-3p, hsa-miR-5693, hsa-miR-1238-3p, hsa-miR-155-5p, hsa-miR-599, hsa-miR-765, hsa-miR-6077, hsa-miR-887-5p, hsa-miR-582-5p, hsa-miR-6864-3p, hsa-miR-4689, hsa-miR-4691-5p, hsa-miR-6890-5p, hsa-miR-6086, hsa-miR-223-5p,
hsa-miR-4751, hsa-miR-146b-5p, hsa-miR-1-3p, hsa-miR-3175, hsa-miR-616-5p, hsa-miR-6873-5p, hsa-miR-500a-5p, hsa-miR-136-5p, hsa-miR-7112-3p, hsa-miR-548o-3p, hsa-miR-554, hsa-miR-3158-5p, hsa-miR-3124-3p, hsa-miR-125b-5p, hsa-miR-5197-5p, hsa-miR-4708-5p, hsa-miR-3691-3p, hsa-miR-204-5p, hsa-miR-129-2-3p, hsa-miR-1304-3p, hsa-miR-98-5p, hsa-miR-6516-5p, hsa-miR-297, hsa-miR-3937, hsa-miR-4646-3p,
hsa-miR-190a-3p, hsa-miR-6743-5p, hsa-miR-4708-3p, hsa-miR-3140-3p, hsa-miR-4642, hsa-miR-1343-3p, hsa-miR-5695, hsa-miR-3689c, hsa-miR-3667-3p, hsa-miR-563, hsa-miR-6499-3p, hsa-miR-6731-3p, hsa-miR-6844, hsa-miR-512-3p, hsa-miR-7-1-3p, hsa-miR-1265, hsa-miR-4749-5p, hsa-miR-191-5p, hsa-miR-5196-5p, hsa-miR-4433a-5p, hsa-miR-380-5p, hsa-miR-4683, hsa-miR-4731-3p, hsa-miR-6867-5p, hsa-miR-4712-3p,
hsa-miR-335-5p, hsa-miR-5193, hsa-miR-514b-3p, hsa-miR-7515, hsa-miR-4696, hsa-miR-1912-3p, hsa-miR-106b-5p, hsa-miR-548an, hsa-miR-6881-3p, hsa-miR-15b-3p, hsa-miR-375-3p, hsa-miR-302c-3p, hsa-miR-4314, hsa-miR-19a-5p, hsa-miR-3922-5p, hsa-miR-7855-5p, hsa-miR-3925-5p, hsa-miR-30b-5p, hsa-miR-6502-5p, hsa-miR-192-3p, hsa-miR-454-3p, hsa-miR-600, hsa-miR-548k, hsa-miR-548ap-3p, hsa-miR-4801,
hsa-miR-4658, hsa-miR-6892-3p, hsa-miR-449b-5p, hsa-miR-33b-3p, hsa-miR-369-3p, hsa-miR-1298-5p, hsa-miR-548ae-5p, hsa-miR-3679-3p, hsa-miR-1193, hsa-miR-3187-5p, hsa-miR-151a-5p, hsa-miR-411-5p, hsa-miR-548o-5p, hsa-miR-6130, hsa-miR-454-5p, hsa-miR-4729, hsa-miR-491-5p, hsa-miR-5010-3p, hsa-miR-4668-5p, hsa-miR-6756-3p, hsa-miR-6859-5p, hsa-miR-3928-3p, hsa-miR-5703, hsa-miR-3915, hsa-miR-4457,
hsa-miR-122-5p, hsa-miR-3123, hsa-miR-6770-5p, hsa-miR-5189-5p, hsa-miR-4766-5p, hsa-miR-550a-3p, hsa-miR-6792-3p, hsa-miR-552-3p, hsa-miR-4446-3p, hsa-miR-6890-3p, hsa-miR-6807-5p, hsa-miR-1915-5p, hsa-let-7a-2-3p, hsa-miR-525-5p, hsa-miR-100-3p, hsa-miR-7704, hsa-miR-6832-3p, hsa-miR-4455, hsa-miR-186-3p, hsa-miR-33b-5p, hsa-miR-5011-5p, hsa-miR-412-3p, hsa-miR-4661-3p, hsa-miR-499b-5p, hsa-miR-552-5p,
hsa-miR-6818-5p, hsa-let-7g-3p, hsa-miR-4764-5p, hsa-miR-4695-5p, hsa-miR-7977, hsa-miR-186-5p, hsa-miR-539-5p, hsa-miR-30d-5p, hsa-miR-6735-5p, hsa-miR-7106-5p, hsa-miR-4433b-5p, hsa-miR-3927-3p, hsa-miR-4716-5p, hsa-miR-5581-5p, hsa-miR-4691-3p, hsa-miR-764, hsa-miR-2681-3p, hsa-miR-6734-3p, hsa-miR-8088, hsa-miR-149-3p, hsa-miR-1305, hsa-miR-3913-3p, hsa-miR-4722-3p, hsa-miR-4303, hsa-miR-6879-5p,
hsa-miR-6842-5p, hsa-miR-342-3p, hsa-miR-196a-3p, hsa-miR-6727-3p, hsa-miR-597-3p, hsa-miR-3911, hsa-miR-4261, hsa-miR-4739, hsa-miR-6804-5p, hsa-miR-4295, hsa-miR-205-5p, hsa-miR-378a-3p, hsa-miR-3689b-3p, hsa-miR-580-3p, hsa-miR-130a-3p, hsa-miR-4778-3p, hsa-miR-4474-5p, hsa-miR-7155-5p, hsa-miR-6083, hsa-miR-127-3p, hsa-miR-197-3p, hsa-miR-6720-5p, hsa-miR-4796-3p, hsa-miR-362-3p, hsa-miR-410-5p,
hsa-miR-4722-5p, hsa-miR-193a-3p, hsa-miR-6763-5p, hsa-miR-383-3p, hsa-miR-526b-5p, hsa-miR-675-5p, hsa-miR-4632-5p, hsa-miR-4670-5p, hsa-miR-5189-3p, hsa-miR-5587-5p, hsa-miR-147a, hsa-miR-567, hsa-miR-374b-5p, hsa-miR-6780a-3p, hsa-miR-758-5p, hsa-miR-7111-3p, hsa-miR-6769b-3p, hsa-miR-8054, hsa-miR-3135b, hsa-miR-1272, hsa-miR-92a-3p, hsa-miR-766-5p, hsa-miR-627-3p, hsa-miR-301a-3p, hsa-miR-1205,
hsa-miR-661, hsa-miR-4469, hsa-miR-548t-3p, hsa-miR-9500, hsa-miR-1298-3p, hsa-miR-621, hsa-miR-99a-5p, hsa-miR-25-5p, hsa-miR-148b-3p, hsa-miR-6867-3p, hsa-miR-7154-3p, hsa-miR-3145-5p, hsa-miR-1287-5p, hsa-miR-4510, hsa-miR-6788-5p, hsa-miR-4452, hsa-miR-128-1-5p, hsa-miR-548aq-5p, hsa-miR-3121-3p, hsa-miR-20a-5p, hsa-miR-17-3p, hsa-miR-519c-3p, hsa-miR-653-3p, hsa-miR-4716-3p, hsa-miR-124-5p,
hsa-miR-1911-3p, hsa-miR-33a-5p, hsa-miR-371b-5p, hsa-miR-570-3p, hsa-miR-5591-5p, hsa-miR-6825-5p, hsa-miR-583, hsa-miR-6799-5p, hsa-miR-10a-5p, hsa-miR-6779-5p, hsa-miR-4728-5p, hsa-miR-4496, hsa-miR-641, hsa-miR-1321, hsa-miR-6847-3p, hsa-miR-4659b-3p, hsa-miR-670-3p, hsa-miR-588, hsa-miR-5197-3p, hsa-miR-3609, hsa-miR-9-5p, hsa-miR-3689d, hsa-miR-4753-3p, hsa-miR-3160-3p, hsa-miR-4539,
hsa-miR-3646, hsa-miR-4643, hsa-miR-1323, hsa-miR-329-3p, hsa-miR-4789-5p, hsa-miR-568, hsa-miR-519e-3p, hsa-miR-4726-3p, hsa-miR-507, hsa-miR-3150b-3p, hsa-miR-5698, hsa-miR-6889-3p, hsa-miR-3187-3p, hsa-miR-513a-5p, hsa-miR-873-5p, hsa-miR-6800-3p, hsa-miR-7156-5p, hsa-miR-6505-5p, hsa-miR-6791-3p, hsa-miR-216b-3p, hsa-miR-4723-3p, hsa-miR-210-3p, hsa-miR-19b-1-5p, hsa-miR-4793-3p, hsa-miR-6841-3p,
hsa-miR-6848-3p, hsa-miR-1228-3p, hsa-miR-148a-5p, hsa-miR-372-3p, hsa-miR-6831-5p, hsa-miR-520a-5p, hsa-miR-939-5p, hsa-miR-26a-1-3p, hsa-miR-20b-5p, hsa-miR-373-5p, hsa-miR-141-5p, hsa-miR-6506-5p, hsa-let-7e-5p, hsa-miR-515-5p, hsa-miR-17-5p, hsa-miR-29b-1-5p, hsa-miR-7113-3p, hsa-miR-4494, hsa-miR-7-5p, hsa-miR-24-3p, hsa-miR-7847-3p, hsa-miR-3184-5p, hsa-miR-519b-3p, hsa-miR-548h-5p, hsa-miR-6798-5p,
hsa-miR-6737-3p, hsa-miR-551b-5p, hsa-miR-612, hsa-miR-129-5p, hsa-miR-4478, hsa-miR-637, hsa-miR-532-3p, hsa-let-7g-5p, hsa-miR-149-5p, hsa-miR-5007-3p, hsa-miR-744-5p, hsa-miR-6513-3p, hsa-miR-145-5p, hsa-miR-6133, hsa-miR-574-5p, hsa-miR-3665, hsa-miR-4306, hsa-miR-450b-5p, hsa-miR-4458, hsa-miR-6739-3p, hsa-miR-4257, hsa-miR-3689a-3p, hsa-miR-128-2-5p, hsa-miR-8084, hsa-miR-4639-5p,
hsa-miR-10b-3p, hsa-miR-3190-3p, hsa-miR-1301-5p, hsa-miR-4466, hsa-miR-6809-5p
